# regulation of glucocorticoid receptor signaling pathway

Organism: Homo sapiens
Source: Harmonizome dataset GO Biological Process Annotations
Set type: biological process
Association: gene-biological process associations from curated gene annotations
Measurement: association by literature curation

Any process that modulates the frequency, rate or extent of glucocorticoid receptor signaling pathway. (Gene Ontology, GO_2000322)

Genes (7):
CRY1, PER1, CLOCK, BMAL1, LMO3, CRY2, PHB1

Link: http://amigo.geneontology.org/amigo/term/GO:2000322
